# positive regulation of protein metabolic process (GO:0051247)

Organism: Drosophila melanogaster
Source: FlyEnrichr library GO Biological Process 2018
Set type: genes annotated to a Gene Ontology biological process

Genes (20):
- Hecw (Hecw ubiquitin protein ligase)
- Smurf (SMAD specific E3 ubiquitin protein ligase)
- Apc (APC-like)
- SAK (Sak kinase)
- CkIalpha (Casein kinase Ialpha)
- Fsn (F-box synaptic protein)
- Fbw5 (F-box and WD repeat domain containing 5)
- ctrip (circadian trip)
- pic (piccolo)
- Apc2 (Adenomatous polyposis coli 2)
- Cul4 (Cullin 4)
- sgg (shaggy)
- Su(dx) (Suppressor of deltex)
- l(2)gd1 (lethal (2) giant discs 1)
- gus (gustavus)
- CG4238 (uncharacterized protein)
- Oda (Ornithine decarboxylase antizyme)
- Nedd4 (Nedd4)
- dco (discs overgrown)
- Lon (Lon protease)
